multicellular organismal-level homeostasis (GO:0048871)
Mus musculus, miEAA, GO Annotations indirect mature

microRNAs (3):
mmu-miR-24-3p, mmu-miR-324-3p, mmu-miR-340-5p
